# formation of cytoplasmic translation initiation complex

Organism: Gallus gallus
Source: Gene Ontology annotations
Aspect: biological process
Evidence codes: IBA biological aspect of ancestor; IEA electronic annotation

Joining of the large ribosomal subunit with the translation preinitiation complex, with release of IF2/eIF2 and IF3/eIF3 or IF5B/eIF5B. This leaves the functional ribosome at the AUG, with the methionyl/formyl-methionyl-tRNA positioned at the P site.

Genes annotated directly (1):
- EIF3A (eukaryotic translation initiation factor 3 subunit A): involved in, IBA; IEA

Genes annotated directly: involved in, IEA (11):
EIF3B, EIF3D, EIF3E, EIF3F, EIF3G, EIF3H, EIF3I, EIF3J, EIF3K, EIF3L, EIF3M

Identifier: GO:0001732
Synonyms: cytoplasmic translation initiation complex assembly
Parent terms: is a protein-RNA complex assembly; part of cytoplasmic translational initiation
